Organism: Homo sapiens
Source: Harmonizome dataset GO Biological Process Annotations 2023
Set type: biological process
Association: gene-biological process associations from curated gene annotations
Measurement: association by literature curation

Genes (35):
AP3D1, AP3M1, AP4M1, ATG14, BECN1, GCC2, GGA3, HGS, IRGM, LAPTM5, M6PR, NAGPA, NCOA4, NEDD4, PIK3C3, PIK3R4, PXK, RAB7A, SCARB2, SMURF1, SNX16, SORL1, SQSTM1, VPS13A, VPS13C,
VPS13D, VPS37A, VPS37B, VPS37C, VPS37D, VPS41, VPS4A, VPS8, WASH3P, ZFYVE16

Set: protein targeting to vacuole
The process of directing proteins towards the vacuole, usually using signals contained within the protein. (Gene Ontology, GO_0006623)
Link: http://amigo.geneontology.org/amigo/term/GO_0006623
